# intellectual developmental disorder with dysmorphic facies and ptosis

Organism: Homo sapiens
Source: GenCC gene-disease validity submissions

Genes (1):
- BRPF1 (bromodomain and PHD finger containing 1): strong (autosomal dominant, Ambry Genetics); definitive (autosomal dominant, Ambry Genetics); strong (autosomal dominant, Illumina) PMID:24646517 PMID:25568313; strong (autosomal dominant, Labcorp Genetics (formerly Invitae)) PMID:27939639 PMID:27939640; 3 more

Identifier: MONDO:0015022
